# decreased level of iron ion starvation-repressed proteins

Organism: Schizosaccharomyces pombe
Source: PomBase single-locus phenotype annotations

A cell phenotype observed in the vegetative growth phase of the life cycle in which the amount of protein encoded by genes normally repressed during iron ion starvation measured in a cell is lower than normal.

Genes whose perturbation gives this phenotype (1):
- fxn1 (frataxin): fxn1delta (deletion, Other) PMID:23115244

Identifier: FYPO:0002012
Synonyms: decreased level of iron ion depletion-repressed proteins; decreased level of iron ion deprivation-repressed proteins; decreased level of iron ion starvation-repressed proteins during vegetative growth; decreased level of proteins repressed by iron ion starvation; decreased level of proteins repressed during iron ion starvation; decreased protein level of genes (normally) repressed during iron starvation
Parent terms: is a decreased protein level during vegetative growth
